Organism: Homo sapiens
Source: Harmonizome dataset CTD Gene-Chemical Interactions
Set type: chemical
Association: gene-chemical associations by manual literature curation
Measurement: association by literature curation

Genes (7):
- PPARG (peroxisome proliferator activated receptor gamma)
- AHR (aryl hydrocarbon receptor)
- ESR2 (estrogen receptor 2)
- LHB (luteinizing hormone subunit beta)
- FSHB (follicle stimulating hormone subunit beta)
- CGB3 (chorionic gonadotropin subunit beta 3)
- SERBP1 (SERPINE1 mRNA binding protein 1)

Set: Gonadotropins, Equine
Link: http://ctdbase.org/detail.go?type=chem&acc=D006064
